Organism: Homo sapiens
Source: Enrichr library GTEx Tissues V8 2023
Set type: genes expressed above or below average in a tissue or tissue sample
Resource: https://gtexportal.org/home/

Up-regulated or higher (100):
- A4GNT (alpha-1,4-N-acetylglucosaminyltransferase)
- ADAM28 (ADAM metallopeptidase domain 28)
- AGR2 (anterior gradient 2, protein disulphide isomerase family member)
- AKR1B10 (aldo-keto reductase family 1 member B10)
- AKR7A3 (aldo-keto reductase family 7 member A3)
- AKR7L (aldo-keto reductase family 7 like (gene/pseudogene))
- ALDH1A1 (aldehyde dehydrogenase 1 family member A1)
- ANKRD22 (ankyrin repeat domain 22)
- ANXA10 (annexin A10)
- ARSD (arylsulfatase D)
- ATP4A (ATPase H+/K+ transporting subunit alpha)
- ATP4B (ATPase H+/K+ transporting subunit beta)
- B4GALNT3 (beta-1,4-N-acetyl-galactosaminyltransferase 3)
- BAIAP2L1 (BAR/IMD domain containing adaptor protein 2 like 1)
- BARX1 (BARX homeobox 1)
- C9orf152 (chromosome 9 open reading frame 152)
- CA2 (carbonic anhydrase 2)
- CA9 (carbonic anhydrase 9)
- CAPN13 (calpain 13)
- CAPN8 (calpain 8)
- CAPN9 (calpain 9)
- CCKAR (cholecystokinin A receptor)
- CCKBR (cholecystokinin B receptor)
- CLDN18 (claudin 18)
- CLIC6 (CLIC family member 6)
- COL2A1 (collagen type II alpha 1 chain)
- CST11 (cystatin 11)
- CTSE (cathepsin E)
- CXCL17 (C-X-C motif chemokine ligand 17)
- CYP2S1 (cytochrome P450 family 2 subfamily S member 1)
- CYSTM1 (cysteine rich transmembrane module containing 1)
- EPN3 (epsin 3)
- ERN2 (endoplasmic reticulum to nucleus signaling 2)
- ESRRB (estrogen related receptor beta)
- ESRRG (estrogen related receptor gamma)
- FAM177B (family with sequence similarity 177 member B)
- FER1L6 (fer-1 like family member 6)
- FMO5 (flavin containing dimethylaniline monoxygenase 5)
- FOXA2 (forkhead box A2)
- FOXA3 (forkhead box A3)
- FOXQ1 (forkhead box Q1)
- GALE (UDP-galactose-4-epimerase)
- GCNT4 (glucosaminyl (N-acetyl) transferase 4)
- GHRL (ghrelin and obestatin prepropeptide)
- GKN1 (gastrokine 1)
- GKN2 (gastrokine 2)
- GPER1 (G protein-coupled estrogen receptor 1)
- GPRC5C (G protein-coupled receptor class C group 5 member C)
- IL17REL (interleukin 17 receptor E like)
- ISL1 (ISL LIM homeobox 1)
- KCNE2 (potassium voltage-gated channel subfamily E regulatory subunit 2)
- LGALS9C (galectin 9C)
- LIPF (lipase F, gastric type)
- LIPH (lipase H)
- MCIDAS (multiciliate differentiation and DNA synthesis associated cell cycle protein)
- MECOM (MDS1 and EVI1 complex locus)
- MLNR (motilin receptor)
- MUC1 (mucin 1, cell surface associated)
- MUC5AC (mucin 5AC, oligomeric mucus/gel-forming)
- MUC6 (mucin 6, oligomeric mucus/gel-forming (gene/pseudogene))
- MYH13 (myosin heavy chain 13)
- NBPF12 (NBPF member 12)
- OSBPL7 (oxysterol binding protein like 7)
- PALM3 (paralemmin 3)
- PDILT (protein disulfide isomerase like, testis expressed)
- PGA3 (pepsinogen A3)
- PGA4 (pepsinogen A4)
- PGA5 (pepsinogen A5)
- PGC (progastricsin)
- PIK3C2G (phosphatidylinositol-4-phosphate 3-kinase catalytic subunit type 2 gamma)
- PSCA (prostate stem cell antigen)
- PTGDR2 (prostaglandin D2 receptor 2)
- RASSF6 (Ras association domain family member 6)
- REP15 (RAB15 effector protein)
- RFLNA (refilin A)
- RFX6 (regulatory factor X6)
- S100P (S100 calcium binding protein P)
- SLC26A9 (solute carrier family 26 member 9)
- SLC41A2 (solute carrier family 41 member 2)
- SLC4A2 (solute carrier family 4 member 2)
- SLC5A5 (solute carrier family 5 member 5)
- SLC60A1 (solute carrier family 60 member 1)
- SLC9A2 (solute carrier family 9 member A2)
- SLC9A4 (solute carrier family 9 member A4)
- SSTR1 (somatostatin receptor 1)
- SULT1C2 (sulfotransferase family 1C member 2)
- TFF1 (trefoil factor 1)
- TFF2 (trefoil factor 2)
- TMED6 (transmembrane p24 trafficking protein 6)
- TMEM92 (transmembrane protein 92)
- TOX3 (TOX high mobility group box family member 3)
- TPCN2 (two pore segment channel 2)
- TRIM50 (tripartite motif containing 50)
- TRIM73 (tripartite motif containing 73)
- TRIM74 (tripartite motif containing 74)
- VILL (villin like)
- VSIG1 (V-set and immunoglobulin domain containing 1)
- VSIG2 (V-set and immunoglobulin domain containing 2)
- VWA2 (von Willebrand factor A domain containing 2)
- XYLT2 (xylosyltransferase 2)

Set: Stomach Female 50-59
